Factor: CTF4 (chromatin-binding protein CTF4)
Species: Saccharomyces cerevisiae
Database: ChIP-Atlas target genes
Method: ChIP-seq peaks within 1 kb of the transcription start site, averaged over public experiments; at most 1,000 genes are listed

Genes ranked by mean peak score (937):
YLR162W, RRT15, YLR161W, YLR159W, YLR156W, YFL068W, YER190C-B, PHM8, ARB1, YLR159C-A, YLR157C-C, YLR156C-A, YLR154C-H, YOL103W-A, YGR038C-A, MDV1, SEN34, RFA1, YPR158W-A, YOR142W-A, YMR051C, YML045W-A, YGR161C-C, YER159C-A, YDR316W-A,
YDR098C-A, YBR012W-A, BUD22, PUT7, YLR278C, YPR158W-B, YML045W, YDR316W-B, SGN1, VID24, CMS1, VIR1, PNC1, MET5, YER138W-A, PRP39, NOC3, FRM2, PES4, YHR219W, ECM15, PGS1, TSR3, LDB16, HBN1,
YBL111C, DCV1, TAH1, HTB2, HTB1, VPS27, SWM2, DNL4, SPO1, RPC34, SEC28, TDA6, RHB1, YEA4, VAB2, CUR1, YLR256W-A, NPP1, NCE103, URM1, STF2, MIC19, YGL006W-A, TRX1, MIP6,
YDL009C, APC11, RCE1, SKO1, ECM9, PMC1, ATG34, YBL112C, FLR1, SKI6, YPL257W-A, YML040W, YLR227W-A, YLR157C-A, YJR026W, YER137C-A, YDR365W-A, YDR261C-C, SUN4, RPL9B, IML1, NUP192, IFM1, YOL024W, UBC12,
NFG1, AFB1, TFS1, PUS6, YGL007C-A, BOI1, YFR012W-A, PAU7, YLR179C, SLX4, ERB1, GAL3, YPR158C-C, SOK1, YJR098C, UBP9, ZDS1, SNF8, TIM10, HAT1, HOI1, DAL2, ECT1, YEA6, ELP6,
CDA1, YML133C, YHL049C, UBC8, YER010C, RML2, TRP1, NAS2, TIR1, JJJ3, LOH1, HEM2, ULA1, LSP1, IOC3, DCG1, APA1, VMA9, YHR218W, GLC8, RGI2, KTA1, NTF2, LSO2, YER189W,
ASE1, HHF1, SRO7, FOX2, ITT1, THI20, YIH1, MLG1, HHT1, YRF1-8, YRF1-7, YRF1-6, YRF1-5, YRF1-3, YRF1-1, YAH1, YPR202W, ATG19, TEC1, ECM10, SPO75, STT4, ECM22, RVS161, RPB7,
MRP20, UBC4, UBC11, VIK1, HXT3, YBL113C, YNL042W-B, YOR072W-B, SGO1, YFL064C, TOA2, CDC15, UPA2, ORC3, ATG7, NGL3, HTA2, IRC18, THI22, MPE1, UBP16, TFC1, SMC1, DUO1, TPI1,
YJR027W, YRF1-2, POB3, YML119W, YML003W, YER160C, YGR027W-A, VRL1, YLL066C, MRPL24, STP2, YFL067W, HIT1, BNI5, YJR056C, STP22, CLB5, PMA1, PSH1, YIP3, YKR005C, GLO1, HXT2, CDC42, XKS1,
FRE3, PRM6, ADY2, REC114, RTN1, LYS4, YDL007C-A, COQ8, CCP1, MKK2, YCL048W-A, SPO11, SEC3, JLP2, YMR050C, HTA1, UME1, YBR200W-A, PAM16, GCV1, YOL107W, SPC97, YDR261C-D, ECM23, HXT5,
CRF1, SPT2, SHC1, YLR464W, YEL076C-A, RPT5, RPO31, YPR137C-A, YAR010C, HOG1, NPR3, VMA8, RTK1, GPA1, RRP15, KAR3, YET3, MTH1, URA3, TIM9, YJR096W, POL5, VPS21, YBP2, VMS1,
PTC4, YGR111W, YLL066W-B, YPL257W-B, YLR157C-B, YER138C, PWP2, FAA1, NDI1, SRP21, ZPS1, YOR316C-A, YNL165W, HRI1, KCS1, MSH4, BDF2, YOL103W-B, YML039W, RRB1, DER1, MLS1, DCP2, YPR203W, YFL065C,
EAP1, YLR410W-B, YLR410W-A, YGR161W-B, YGR161W-A, YFL002W-B, YFL002W-A, YDR210W-B, YCL020W, YCL019W, YOR192C-B, IDH1, SPL2, ARO9, YER134C, RPA34, EXG1, KSS1, CLD1, MDM12, COQ10, PST2, YDR034C-D, ZWF1, YLR257W,
TGL2, SPE3, PSR1, DRS1, COX17, YIL060W, BEM1, YFL066C, MED1, ICL1, ELF1, YPR137C-B, YOR394C-A, ERG29, GSY2, CLC1, HOS1, YRF1-4, GDI1, YPR003C, YGL159W, WSC3, INO4, BOP3, COT1,
YIA6, YKR041W, RCL1, UTR5, MTC7, HYP2, ANP1, VHR1, YLR154C-G, YHR214C-C, YHR214C-B, PRP43, AIM17, AIM45, NOP9, RCN1, ELP3, ELO3, SAG1, YPR063C, ROX1, YJR028W, GMC1, TCM62, MHF1,
DUF1, THI4, YLR462W, YEL075C, YGR038C-B, TPD3, YLL067C, ZPR1, YGR210C, PMP2, GTT3, URB1, YDR098C-B, PHO4, QCR6, YDR034C-C, ICP55, CAF40, RPS25B, YLR177W, SAM3, SAM2, SAM1, DIA3, YOR142W-B,
YHR054C, CUP1-2, CUP1-1, UBC9, TDH2, YOR289W, YHL050C, YBR013C, GRX7, YOR192C-C, YDC1, LEU2, IMD2, ADH1, ERG25, AIM33, TIM44, YPR204W, MOR1, SRL3, KEI1, UBC5, YDL022C-A, SEC9, CYC1,
YKL096C-B, CWP2, ASI1, YBR284W, SSH1, TAL1, YGR109W-B, YGR109W-A, CLB6, ELO1, RRS1, PRP40, ARC19, YLR227W-B, YMR175W-A, SIP18, MET17, YER188C-A, YNG1, CYT1, TIR2, PDC5, FAR3, ADY4, SLN1,
BDF1, OSI1, YJL225C, YIL177C, REV1, YKE4, YPL257W, PSD2, RBS1, PAI3, LDH1, ULP1, YDR261W-A, LOT5, GRX3, SHY1, TIM18, MUM3, MHO1, PGK1, YCS4, YKL183C-A, RPL7A, CDC19, RNH202,
SPO13, SUE1, SCM3, RGT2, ATO2, YAR068W, NOC4, ANB1, RPL36A, ATP5, FBA1, NIP1, MIG3, KTR3, SKY1, GUA1, GYL1, YJR029W, YGR027W-B, NAT4, MOT3, MIX14, TAR1, ECM5, ILV5,
TOS3, MLH2, YNL054W-A, ARD1, ITR2, UTH1, CTR3, HXT7, HXT6, SMB1, CHZ1, TRS31, NVJ2, UTP22, BUD9, YGR161C-D, YVC1, ECM11, MUP1, RAD28, SDH6, ARO10, SPS22, KSH1, SPT8,
ERG3, DCD1, PCL1, YCL001W-B, QNS1, SUR2, RPS2, MPD1, UFD2, DGR2, TCD1, PUT3, HCS1, AUS1, ATP7, AMD2, SNP1, RUB1, RPS27A, KTR6, YAL037C-A, APE2, ISF1, TDH3, YNL284C-B,
YNL284C-A, YDR042C, BUR6, GPP1, PPA2, YJL132W, MRS3, HMX1, ENT2, HIM1, YPT7, SHH3, YDR365W-B, YHS7, FUR1, RPS19B, PUT4, GOT1, CIN1, AAT2, YKU70, ERV15, MIC26, CRP1, BUD31,
YER078W-A, YJL028W, VPS53, ZEO1, RPO21, CRH1, RPS8A, AAR2, SPT7, ATP1, TRM11, YOR131C, ISD11, AGX1, SEC16, UBI4, ENT4, YFR035C, CDC26, DFP3, SAT4, ERP2, SOL1, KEX1, ARO8,
YPR108W-A, NRD1, SNU56, PPT1, ASN2, SDH9, RSM26, AIM25, GRX6, SIS2, PDC1, AIM29, YOS9, ROG3, CDC6, YDR261W-B, PTR3, CDC14, YHL048C-A, SRP40, JJJ2, TSR2, CNA1, MSP1, TUB3,
YIL055C, YIL054W, SSN8, YGL039W, BLI1, YER079W, NAB3, GUP2, GPM1, COA2, HSP42, IPP1, YPR158C-D, PMD1, HRP1, PPH22, YHR175W-A, MCP1, CTR2, PCL5, ENO2, ENO1, TRM12, HOR7, GIS4,
CYC3, UTP20, ARV1, UFO1, YDR210W-A, CPP2, GAP1, YDR170W-A, SEC7, YPL060C-A, YJL114W, YHL009W-B, YHL009W-A, MNT3, PDS5, YGL204C, TRM13, MDH2, YAL037W, RPC17, PRK1, BMT5, SGT2, LEE1, YLL032C,
SML1, SEM1, CMP2, HIR1, URA10, YBR219C, PYC2, CAC2, PUP2, NRT1, DUG3, SFK1, RAD2, GPX1, ASK1, FBP1, HKR1, ARO5, OM14, YKU80, SSA1, RDR1, ERD2, EFB1, TKL2,
TEF2, TEF1, RPB3, YBR071W, VMA3, ALG14, CBF2, TPO2, TCB1, TAT1, MET3, YKL068W-A, RPT2, DFR1, ATG32, YPR159C-A, GPH1, GCN4, COG2, MIM1, MDM38, LAG2, YAR009C, NTE1, HUG1,
TCD2, CDC8, YGL041C-B, RPT6, CPS1, ALG13, YCL021W-A, FAS1, YDL186W, PHO84, GCD6, CLU1, VPS13, MRPS8, AIM36, YCH1, PCT1, HCA4, ADE3, GIM4, RPL34B, YPL071C, YGR174W-A, PMT7, MRM1,
HIS3, DED1, CBP4, YGL230C, EMC4, RIT1, YHR173C, COG8, BTN2, PRM8, ERV14, BFR2, YHR007C-A, ERG11, WSC4, OCA5, MCM3, YIL102C, GCN20, QDR3, HIS2, YHB1, TSR4, GPN3, SCY1,
RAD7, NUP2, GUP1, YBL071C-B, ACO2, NDE1, SRP68, KRE6, YOL019W-A, TOS7, UBA3, POL32, MSS1, MRPL3, FCF1, ARC35, LGE1, CCW12, AHP1, SLU7, SLO1, NDJ1, ISC10, EST3, APS3,
NOT5, YPF1, UTP11, THG1, MTC2, ENT3, SPE1, RAD50, YMR272W-B, YML054C-A, YML053C, YKT6, SCS7, REC8, PEX1, OST5, OAZ1, MTC3, MRPS35, HAA1, SHB17, YOP1, YMR247W-A, IAT4, UBA2,
TYW3, SSM4, SED5, RKR1, HYM1, ATP25, FKH1, ASG1, YBL008W-A, RBP95, SES1, ATG31, YUH1, YOR192C-A, VOA1, RPA135, PEX27, MCD4, PAU17, GSM1, YJL047C-A, UGA4, UBX6, TEN1, RPL42B,
QCR7, PAN1, PHO23, SRP102, PRE1, YBR012W-B, TIF4631, MND2, INA22, HMG1, HAL1, GTR1, ASF1, YMR321C, TPO3, RPS17A, ARP10, THI21, STE6, SDS23, OLE1, MIX23, CBT1, ADH3, VTC1,
TDA2, SEN2, PTP3, PGM2, PGM1, PFS1, MIR1, DUR12, CGR1, BNA2, PEX39, CAL4, THS1, NAB6, GPI14, MUD1, BCH2, RPL23A, DSE1, FUS1, SVF1, SPC24, MAL33, CIT1, CDC4,
YTM1, PSA1, FSF1, CWP1, TIM13, SNQ2, ISA2, YJR124C, VPH2, SBA1, YPT1, YPL199C, RPL7B, ACT1, YNL018C, PUB1, YNL054W-B, GDH3, SPO24, YEL076C, YDR524C-B, SUR1, SNA2, RBA50, LCL1,
MDE1, DET1, BNA1, TIP1, SPC1, NMA2, NTO1, OSH6, ORM1, UBA1, TRP3, RPS5
